Organism: Drosophila melanogaster
Source: TransmiR v3, ChIP-seq

Level 1: binding at a predicted promoter (117):
dme-mir-2a-1, dme-mir-4945, dme-mir-3641, dme-mir-282, dme-mir-2535b, dme-mir-1010, dme-mir-304, dme-mir-4987, dme-mir-1016, dme-mir-965, dme-mir-4955, dme-mir-9382, dme-mir-4958, dme-let-7, dme-mir-13b-2, dme-mir-4974, dme-mir-308, dme-mir-9b, dme-mir-8, dme-mir-9373, dme-mir-34, dme-mir-9c, dme-mir-2b-1, dme-mir-33, dme-mir-iab-4,
dme-mir-4949, dme-mir-4940, dme-mir-4957, dme-mir-1015, dme-mir-283, dme-mir-4969, dme-mir-277, dme-mir-4984, dme-mir-2491, dme-mir-9377, dme-mir-2492, dme-mir-275, dme-mir-1013, dme-mir-992, dme-mir-2a-2, dme-mir-281-2, dme-mir-2493, dme-mir-4977, dme-mir-9388, dme-mir-315, dme-mir-4962, dme-mir-998, dme-mir-311, dme-mir-4972, dme-mir-190,
dme-mir-4971, dme-mir-10, dme-mir-317, dme-mir-313, dme-mir-9374, dme-mir-982, dme-mir-1006, dme-mir-9384, dme-mir-2489, dme-mir-4956, dme-mir-4983, dme-mir-11, dme-mir-4944, dme-mir-12, dme-mir-4978, dme-mir-9379, dme-mir-281-1, dme-mir-100, dme-mir-4913, dme-bantam, dme-mir-303, dme-mir-996, dme-mir-4975, dme-mir-4980, dme-mir-1003,
dme-mir-999, dme-mir-4968, dme-mir-9380, dme-mir-2283, dme-mir-1005, dme-mir-967, dme-mir-4946, dme-mir-10404, dme-mir-125, dme-mir-4948, dme-mir-4964, dme-mir-184, dme-mir-306, dme-mir-305, dme-mir-279, dme-mir-2282, dme-mir-4943, dme-mir-4918, dme-mir-929, dme-mir-312, dme-mir-4985, dme-mir-79, dme-mir-11182, dme-mir-7, dme-mir-276a,
dme-mir-9370, dme-mir-2498, dme-mir-980, dme-mir-3643, dme-mir-2b-2, dme-mir-4953, dme-mir-4951, dme-mir-2281, dme-mir-4967, dme-mir-2500, dme-mir-14, dme-mir-310, dme-mir-991, dme-mir-986, dme-mir-1007, dme-mir-4954, dme-mir-9371

Transcription factor: vtd (verthandi)
